Set: phosphatidylinositol kinase activity
Species: Homo sapiens
Database: Harmonizome dataset GO Molecular Function Annotations 2025
Description: Catalysis of the reaction: ATP + a phosphatidylinositol = ADP + a phosphatidylinositol phosphate. (Gene Ontology, GO_0052742)
Link: http://amigo.geneontology.org/amigo/term/GO:0052742
Set type: molecular function
Association: gene-molecular function associations from curated gene annotations
Measurement: association by literature curation

Genes (25):
ATM, CLSTN1, IPMK, PI4K2A, PI4K2B, PI4KA, PI4KB, PIK3C2A, PIK3C2B, PIK3C2G, PIK3C3, PIK3CA, PIK3CB, PIK3CG, PIK3R1, PIK3R3, PIK3R6, PIKFYVE, PIP4K2A, PIP4K2B, PIP4K2C, PIP5K1A, PIP5K1B, PIP5K1C, PIP5KL1
